adenosylmethionine decarboxylase activity
Canis lupus familiaris, Gene Ontology annotations

Catalysis of the reaction: S-adenosyl-L-methionine + H+ = S-adenosylmethioninamine + CO2.

Identifier: GO:0004014
Synonyms: adenosyl methionine decarboxylase activity
Parent terms: is a carboxy-lyase activity
Aspect: molecular function
Evidence codes: IEA electronic annotation

Genes annotated directly (1):
- AMD1 (adenosylmethionine decarboxylase 1): enables, IEA
